GO term: regulation of stress-activated MAPK cascade
Species: Xenopus laevis
Database: Gene Ontology annotations
Description: Any process that modulates the frequency, rate or extent of signal transduction mediated by the stress-activated MAPK cascade.
Identifier: GO:0032872
Synonyms: regulation of p38 MAPK signaling; regulation of p38 MAPK signalling; regulation of stress-activated MAPK signaling pathway; regulation of stress-activated MAPK signalling pathway; regulation of stress-activated MAPKKK cascade; regulation of stress-activated MAPKKK signaling pathway
Parent terms: is a regulation of MAPK cascade; is a regulation of stress-activated protein kinase signaling cascade
Regulates: regulates stress-activated MAPK cascade
Child terms with annotated genes: positive regulation of stress-activated MAPK cascade (4)
Aspect: biological process
Evidence codes: IEA electronic annotation

Genes annotated directly (2):
- map2k1.L (mitogen-activated protein kinase kinase 1 L homeolog): acts upstream of or within, IEA
- map2k1.S (mitogen-activated protein kinase kinase 1 S homeolog): acts upstream of or within, IEA

Further genes annotated to more specific terms (4):
taok1.L, taok1.S, taok2.L, taok3.L
